MP_DECREASED_OLIGODENDROCYTE_NUMBER
Mus musculus, MSigDB 2026.2.Mm, Mammalian Phenotype Ontology

reduced number of cells of the central nervous system that form the insulating myelin sheath of axons in the CNS

Exact source: MP:0009808

Members (24):
- Susd4 (sushi domain containing 4)
- Olig1 (oligodendrocyte transcription factor 1)
- Nr1h2 (nuclear receptor subfamily 1, group H, member 2)
- Zfp488 (zinc finger protein 488)
- Mmp12 (matrix metallopeptidase 12)
- Galc (galactosylceramidase)
- Wwox (WW domain-containing oxidoreductase)
- Plp1 (proteolipid protein (myelin) 1)
- Nkx2-2 (NK2 homeobox 2)
- Mmp9 (matrix metallopeptidase 9)
- Eif2b5 (eukaryotic translation initiation factor 2B, subunit 5 epsilon)
- Ptprc (protein tyrosine phosphatase receptor type C)
- Prkab1 (protein kinase, AMP-activated, beta 1 non-catalytic subunit)
- Nos2 (nitric oxide synthase 2, inducible)
- Hivep2 (human immunodeficiency virus type I enhancer binding protein 2)
- Zfp24 (zinc finger protein 24)
- Sox10 (SRY (sex determining region Y)-box 10)
- Zranb1 (zinc finger, RAN-binding domain containing 1)
- Akr1c14 (aldo-keto reductase family 1, member C14)
- Tert (telomerase reverse transcriptase)
- Htt (huntingtin)
- Klk6 (kallikrein related-peptidase 6)
- Tubb4a (tubulin, beta 4A class IVA)
- Nrg1 (neuregulin 1)
